# carboxylic acid transport (GO:0046942)

Organism: Danio rerio
Source: FishEnrichr library GO Biological Process 2018
Set type: genes annotated to a Gene Ontology biological process

Genes (22):
slc16a12b, slc16a4, slc16a12a, slc16a5b, si:ch1073-513e17, si:dkey-246g23, slc16a9a, LOC103911912, slc16a13, slc3a1, slc16a7, slc17a5, slc16a6a, slc16a3b, slc16a1a, slc16a1b, si:ch211-234h8, slc16a9b, zgc:114041, slc16a5a, slc16a6b, slc16a8
